ZNF281 (zinc finger protein 281)
Homo sapiens, ChEA3 tissue library, all tissues

Content: genes co-expressed with the factor in samples of this tissue

Co-expressed genes (300):
USP44 POLR3G L1TD1 TERF1 SLC16A1 LARP7 ZFP42 TRIM71 VRTN PRPF40A UGP2 RP11-240B13.2 NPM1 JADE1 RASL11B CRIPTO LIN28A FZD7 NANOG TGIF1 ANKRD18CP APELA CNMD PHC1 HMGB3
JARID2 SEPHS1 HHLA1 MSH2 SLC7A3 ABHD12B HOMER1 SINHCAF ADNP2 POU5F1B CYP2S1 RPL39L ZNF93 ZNF121 PMAIP1 NR6A1 CD24 HDAC2 C13orf42 XRCC5 RBPMS2 DNMT3B SMC3 SSB AK4
ZIC5 HELLS KIF20B KLHDC7A LRRN1 MIS18A CRIPTO3 NLGN4X PAICS ATP11C G3BP1 RRAS2 ZNF649 SKIL JMJD1C VASH2 RAN DLGAP5 RP11-486M3.3 CDCA2 SEMA6A QSER1 NLN CDC25A SKA3
PPAT MGST1 TMEM167A PSIP1 ENAH DPPA4 MEX3C SSBP1 PAWR OTX2 MAD2L1 ABHD17B CECR2 EIF5 CDK7 NANOGP8 CHEK1 NASP PRDM14 BCAT1 TFAM RFC3 NAE1 MAPK6 KNOP1
TTK U2SURP YTHDF2 H2AZ1 EEF1E1 NUP54 LIN28B RAD51AP1 CSE1L IDH1 CCNC BEND3 SUMO1 USP9X AZIN1 AASS SALL2 VRK1 AKIRIN1 LDHB RTRAF EPHA1 TMEM97 SNRPF FOXD3
ARID3B PSAT1 ESRP1 TEX10 G2E3 SPRY4 ERVMER34-1 LRP6 TET1 FBXO5 IGF2BP3 UCMA XRN2 EIF1AX NKX1-2 BUB1B CENPE SPDL1 CCNB1 GMNN DCAF13 DDX18 SUPT16H CXADR TSR1
PARPBP DCAF4L1 ZNF398 NUDT15 WWC2 SLIRP HSPD1 JADE3 PSMA2 SNRPG DCP2 CKS2 PCNA BUB1 CKS1B ZNF134 PSMA3 GTF2E1 GULP1 SLC39A10 PAK1IP1 HSPE1 SYNCRIP RP11-701H24.9 TRMT10C
ZWILCH MDN1 TXLNG CCT6A ZNF732 ZIC2 KPNA2 G3BP2 BZW1 CENPU PSMA4 AMD1 CCDC117 TRIML2 ZNF215 GINS1 ESCO2 HESX1 CCNG1 DNAJA2 FAM222B ZSCAN10 SMARCC1 GINS2 WEE1
ESF1 NAA15 CNIH4 REST CDC6 GLB1L3 DEPDC1 USO1 PODXL IGF2BP1 PPP1CC GABRB3 NUFIP1 NOC3L ERCC6L CTBP2 TRIM24 SET MTA3 LSM3 SALL4 WDR43 GJC1 NUDCD1 RNF138
NAA50 SNRPD1 DEPDC1B USP1 IPO5 ALG13 HLA-DPB2 SRSF10 CCDC172 DDIAS TSPYL6 PBDC1 ZNF551 ZNF92 LYPLA1 CDC123 TIMCC EIF4E ADH5 CRIP3 BAG4 SRSF3 MATR3 GPR176 TRIAP1
KDM5B BRIX1 FLVCR1 ZCCHC10 NCAPG CDCA7L DHX15 DESI2 TENT5B HMGB1 MPHOSPH10 TOMM5 SNRPB2 CEBPZ SNRPE PRDX1 SNRPN DDX10 HNRNPA2B1 NUFIP2 HPF1 RIF1 URI1 RBM27 HAUS1
DDX20 MTF2 CCT8 TDG FKBP3 ECT2 PFDN4 HEATR1 SERBP1 DSCC1 TRA2B TAF4B ANOS1 PRICKLE1 SAV1 DZIP3 LRR1 BRCA2 HSP90AB1 METAP2 TCF7L1 PROSER1 POU5F1 GPC4 MRS2
